muscle cell
Danio rerio, ZFIN single-gene phenotypes, by affected structure or process

A mature contractile cell, commonly known as a myocyte, that forms one of three kinds of muscle.

Identifier: ZFA:0009114
Synonyms: myocyte; myofiber
Parent terms: is a anatomical entity; is a electrically responsive cell; part of muscle
Child terms with annotated genes: muscle pioneer (111); striated muscle cell (306); smooth muscle cell (4)
Aspect: zebrafish anatomy
Further genes annotated only to more specific terms: 364

Genes whose perturbation gives this phenotype (76):
- ache (acetylcholinesterase (Yt blood group)): (acetylcholine-gated channel complex decreased size) ache<tf222a/tf222a> ZDB-PUB-040514-8; (acetylcholine-gated channel complex decreased size) ache<tm205/tm205> ZDB-PUB-040514-8; (acetylcholine-gated channel complex decreased amount) ache<tm205/tm205> ZDB-PUB-040514-8; 1 more
- ambra1a (autophagy and beclin 1 regulator 1a): (disorganized) AB + MO1-ambra1a ZDB-PUB-140613-2; (disorganized) AB + MO2-ambra1a ZDB-PUB-140613-2; (nucleus increased amount) AB + MO1-ambra1a ZDB-PUB-140613-2; 2 more
- ambra1b (autophagy and beclin 1 regulator 1b): (nucleus morphology) AB + MO1-ambra1b ZDB-PUB-140613-2; (degenerate) AB + MO1-ambra1b ZDB-PUB-140613-2; (disorganized) AB + MO2-ambra1b ZDB-PUB-140613-2; 2 more
- anxa6 (annexin A6): (myofibril damaged) AB + MO1-anxa6 ZDB-PUB-120326-2
- arhgef28a (Rho guanine nucleotide exchange factor 28a): (disorganized) WT + MO1-arhgef28a ZDB-PUB-161110-16
- asxl1 (ASXL transcriptional regulator 1): (disorganized) asxl1<zdf34/zdf34> ZDB-PUB-190509-2
- blzf1 (basic leucine zipper nuclear factor 1): (disorganized) WT + MO1-blzf1 ZDB-PUB-161110-16
- cav1 (caveolin 1): (myofibril disorganized) WT + MO1-cav1 + MO2-cav1 ZDB-PUB-061227-25; (sarcoplasmic reticulum disorganized) WT + MO1-cav1 + MO2-cav1 ZDB-PUB-061227-25
- cd38: (decreased width) AB + MO1-cd38 + MO4-tp53 ZDB-PUB-181118-20; (morphology) AB + MO1-cd38 + MO4-tp53 ZDB-PUB-181118-20; (sarcomere morphology) AB + MO1-cd38 + MO4-tp53 ZDB-PUB-181118-20
- chrna1 (cholinergic receptor nicotinic alpha 1 subunit): (increased permeability) chrna1<dtbn12/dtbn12> ZDB-PUB-120608-4
- cited4b (Cbp/p300 interacting transactivator with ED-rich tail 4b): (apoptotic process increased occurrence) WT + MO1-cited4b + MO2-cited4b ZDB-PUB-130710-38; (cell death increased occurrence) WT + MO1-cited4b + MO2-cited4b ZDB-PUB-130710-38
- col15a1a (collagen, type XV, alpha 1a): (myofibril decreased amount) WT + MO1-col15a1a ZDB-PUB-080306-3
- col6a1 (collagen, type VI, alpha 1): (skeletal muscle myofibril disorganized) col6a1<ama605003/ama605003> (TU) ZDB-PUB-150730-1; (myofibril misaligned with muscle cell myofibril) WT + MO1-col6a1 ZDB-PUB-140524-7; (mitochondrial matrix morphology) col6a1<ama605003/ama605003> (TU) ZDB-PUB-150730-1; 27 more
- col6a2 (collagen, type VI, alpha 2): (sarcoplasm undifferentiated) WT + MO1-col6a2 ZDB-PUB-150913-3; (nucleolus increased size) WT + MO1-col6a2 ZDB-PUB-150913-3; (nucleus increased size) WT + MO1-col6a2 ZDB-PUB-150913-3
- col6a3 (collagen, type VI, alpha 3): (apoptotic) AB + MO1-col6a3 ZDB-PUB-100330-28
- col6a4a (collagen, type VI, alpha 4a): (vacuolated) WT + MO1-col6a4a ZDB-PUB-150913-3
- col6a4b: (vacuolated) WT + MO1-col6a4b ZDB-PUB-150913-3
- copa (coat protein complex I subunit alpha): (endoplasmic reticulum swollen) copa<m456/m456> (AB) ZDB-PUB-041008-8; (Golgi apparatus structure) copa<m456/m456> (AB) ZDB-PUB-041008-8
- copb1 (coat protein complex I subunit beta 1): (endoplasmic reticulum swollen) copb1<tm285/tm285> ZDB-PUB-041008-8; (Golgi apparatus structure) copb1<tm285/tm285> ZDB-PUB-041008-8
- copb2 (coat protein complex I subunit beta 2): (Golgi apparatus structure) copb2<m341/m341> (AB) ZDB-PUB-041008-8; (endoplasmic reticulum swollen) copb2<m341/m341> (AB) ZDB-PUB-041008-8
- cryaba (crystallin, alpha B, a): (vacuole increased amount) WT + MO1-cryaba ZDB-PUB-150414-8
- ctcf (CCCTC-binding factor (zinc finger protein)): (decreased amount) WT + MO3-ctcf ZDB-PUB-110207-26
- dag1 (dystroglycan 1): (detached from myoseptum) dag1<hu3072/hu3072> (TU) ZDB-PUB-210601-1; (detached from muscle cell) dag1<hu3072/hu3072> ZDB-PUB-100504-24; (detached from vertical myoseptum) dag1<hu3072/hu3072> ZDB-PUB-110221-8
- desma (desmin a): (vacuole increased amount) WT + MO2-desma ZDB-PUB-150414-8
- dmd (dystrophin): (disorganized) dmd<cl100/cl100> ZDB-PUB-201123-10; (absent) dmd<pc40/pc40> ZDB-PUB-200429-11; (retracted) dmd<pc2/pc2> ZDB-PUB-200429-11; 9 more
- dnm1a (dynamin 1a): (increased distance muscle cell) AB + MO1-dnm1a + MO4-tp53 ZDB-PUB-230410-43; (atrophied) AB + MO1-dnm1a + MO4-tp53 ZDB-PUB-230410-43; (decreased amount) AB + MO1-dnm1a + MO4-tp53 ZDB-PUB-230410-43; 7 more
- elp3 (elongator acetyltransferase complex subunit 3): (disorganized) WT + MO1-elp3 ZDB-PUB-200207-22; (disorganized) WT + MO2-elp3 ZDB-PUB-200207-22
- erbb4a (erb-b2 receptor tyrosine kinase 4a): (decreased diameter) WT + MO3-erbb4a ZDB-PUB-181127-40
- fkrp (fukutin related protein): (irregular spatial pattern) AB + MO3-fkrp ZDB-PUB-091215-30; (irregular spatial pattern) AB + MO2-fkrp ZDB-PUB-091215-30; (detached from myoseptum) fkrp<zf3515/zf3515> (TU) ZDB-PUB-210601-1; 2 more
- fut8a (fucosyltransferase 8a (alpha (1,6) fucosyltransferase)): (H zone absent) WT + MO1-fut8a ZDB-PUB-230109-6; (Z disc disassembled) WT + MO1-fut8a ZDB-PUB-230109-6
- fxr1 (FMR1 autosomal homolog 1): (disorganized) WT + MO3-fxr1 ZDB-PUB-100427-22
- gaa (alpha glucosidase): (extracellular space increased amount) WT + MO2-gaa ZDB-PUB-200110-16; (glycogen granule increased amount) WT + MO2-gaa ZDB-PUB-200110-16; (lysosome increased amount) WT + MO2-gaa ZDB-PUB-200110-16
- hel: (disorganized) hel<tg287/tg287> ZDB-PUB-140224-11; (striated muscle thin filament striated) hel<tg287/tg287> ZDB-PUB-140224-11; (shortened) hel<tg287/tg287> ZDB-PUB-140224-11; 4 more
- hnrnpdl (heterogeneous nuclear ribonucleoprotein D like): (disorganized) WT + MO1-hnrnpdl ZDB-PUB-140513-312
- hsp90b1 (heat shock protein 90 beta family member 1): (cytoskeleton disorganized) AB + MO3-hsp90b1 ZDB-PUB-170817-20
- itgb1b (integrin subunit beta 1b): (inflexible) itgb1b<pc35/pc35> (TU) ZDB-PUB-181220-11
- lama2 (laminin subunit alpha 2): (detached from muscle basement membrane) lama2<teg15a/teg15a> ZDB-PUB-191123-8; (dystrophic) lama2<teg15a/teg15a> ZDB-PUB-191123-8; (apoptotic) lama2<teg15a/teg15a> ZDB-PUB-191123-8
- letm1 (leucine zipper and EF-hand containing transmembrane protein 1): (mitochondrial crista decreased amount) letm1<zf3675/zf3675> ZDB-PUB-220614-21; (mitochondrion condensed) letm1<zf3675/zf3675> ZDB-PUB-220614-21; (mitochondrial outer membrane detached from muscle cell mitochondrial inner membrane) letm1<zf3675/zf3675> ZDB-PUB-220614-21
- lmod3 (leiomodin 3 (fetal)): (M band morphology) AB + MO1-lmod3 + MO2-lmod3 ZDB-PUB-140925-3; (skeletal muscle myofibril increased distance muscle cell skeletal muscle myofibril) AB + MO1-lmod3 + MO2-lmod3 ZDB-PUB-140925-3; (inclusion body increased amount) AB + MO1-lmod3 + MO2-lmod3 ZDB-PUB-140925-3
- loxa (lysyl oxidase a): (myofibril disorganized) WT + MO2-loxa ZDB-PUB-080512-9; (myofibril decreased amount) WT + MO2-loxa ZDB-PUB-080512-9
- lurap1 (leucine rich adaptor protein 1): (disorganized) WT + MO1-lurap1 ZDB-PUB-161110-16
- magoh (mago homolog, exon junction complex subunit): (disorganized) magoh<oz37/oz37> ZDB-PUB-200606-31
- megf10 (multiple EGF-like-domains 10): (disorganized) megf10<sa13029/sa13029> ZDB-PUB-190704-4
- mfn2 (mitofusin 2): (neuromuscular junction decreased area) mfn2<hu3528/hu3528> ZDB-PUB-130712-16
- mibp2 (muscle-specific beta 1 integrin binding protein 2): (undulate) WT + MO1-mibp2 + MO2-mibp2 ZDB-PUB-100625-14; (undulate) WT + MO2-mibp2 ZDB-PUB-100625-14; (undulate) WT + MO1-mibp2 ZDB-PUB-100625-14; 1 more
- mstnb (myostatin b): (hyperplastic) mstnb<zf1027/zf1027> ZDB-PUB-160728-11
- mtm1 (myotubularin 1): (nucleus displaced to muscle cell central region) AB + MO4-mtm1 ZDB-PUB-130710-122
- mtmr12 (myotubularin related protein 12): (nucleus displaced to muscle cell central region) AB + MO2-mtmr12 ZDB-PUB-130710-122
- myhz2 (myosin, heavy polypeptide 2, fast muscle specific): (deformed) umu153Tg + MO1-myhz2 ZDB-PUB-140502-13; (sarcomere disorganized) umu153Tg + MO1-myhz2 ZDB-PUB-140502-13; (malformed) umu153Tg + MO1-myhz2 ZDB-PUB-140502-13
- myl1 (myosin, light chain 1, alkali; skeletal, fast): (disorganized) WT + MO1-myl1 ZDB-PUB-180915-5; (disorganized) WT + MO2-myl1 ZDB-PUB-180915-5; (undulate) WT + MO2-myl1 ZDB-PUB-180915-5; 3 more
- mymk (myomaker, myoblast fusion factor): (decreased amount) mymk<oz17/oz17> ZDB-PUB-200403-48
- myo18aa (myosin XVIIIAa): (disorganized) WT + MO1-myo18aa ZDB-PUB-140828-5; (detached from myotome) WT + MO1-myo18aa ZDB-PUB-140828-5; (misaligned with somite) WT + MO1-myo18aa ZDB-PUB-140828-5; 2 more
- myo18ab (myosin XVIIIA b): (disorganized) WT + MO1-myo18ab ZDB-PUB-161110-16; (disorganized) WT + MO1-myo18ab ZDB-PUB-140828-5; (misaligned with somite) WT + MO1-myo18ab ZDB-PUB-140828-5; 3 more
- myo18b (myosin XVIIIB): (sarcomere absent) myo18b<pc26/pc26> (TU) ZDB-PUB-170121-6
- naa15b (N-alpha-acetyltransferase 15, NatA auxiliary subunit b): (spatial pattern) WT + MO1-naa15b + MO4-tp53 ZDB-PUB-181207-2
- neb (nebulin): (sarcomere decreased height) neb<sa906/sa906> ZDB-PUB-230121-2; (sarcomere increased length) neb<sa906/sa906> ZDB-PUB-230121-2; (sarcomere disorganized) neb<sa906/sa906> ZDB-PUB-230121-2; 14 more
- neu1 (neuraminidase 1): (atrophied) neu1<zf3377/zf3377> (RW) ZDB-PUB-200721-3
- ninj1 (ninjurin 1): (apical region spatial pattern) AB/TU + MO1-ninj1 ZDB-PUB-190516-22; (apical region mislocalised) AB/TU + MO1-ninj1 ZDB-PUB-190516-22
- npl (N-acetylneuraminate pyruvate lyase (dihydrodipicolinate synthase)): (disorganized) WT + MO1-npl ZDB-PUB-181221-1
- nup210 (nucleoporin 210): (skeletal muscle myofibril structure) TL + MO1-nup210 ZDB-PUB-170913-8; (structure) TL + MO1-nup210 ZDB-PUB-170913-8; (undulate) nup210<zf2015/zf2015> ZDB-PUB-170913-8; 5 more
- opa1 (OPA1 mitochondrial dynamin like GTPase): (mitochondrion broken) AB + MO1-opa1 ZDB-PUB-130408-11
- pygma (phosphorylase, glycogen, muscle A): (morphology) AB + MO1-pygma ZDB-PUB-191121-12
- pygmb (phosphorylase, glycogen, muscle b): (morphology) AB + MO1-pygmb ZDB-PUB-191121-12
- rbm8a (RNA binding motif protein 8A): (disorganized) rbm8a<oz36/oz36> ZDB-PUB-200606-31
- rragca (Ras-related GTP binding Ca): (decreased mass density) rragca<xu087/xu087> (WIK) ZDB-PUB-210603-33
- selenon (selenoprotein N): (sarcomere collapsed) WT + MO1-selenon ZDB-PUB-061205-15; (sarcomere disorganized) WT + MO1-selenon ZDB-PUB-061205-15
- sgcd (sarcoglycan, delta (dystrophin-associated glycoprotein)): (damaged) sgcd<ia401/ia401> ZDB-PUB-230827-52
- smyhc1 (slow myosin heavy chain 1): (absent) smyhc1<stl582/stl582> ZDB-PUB-201006-8
- stac3 (SH3 and cysteine rich domain 3): (L-type voltage-gated calcium channel complex decreased amount) stac3<mi34/mi34> ZDB-PUB-161224-22; (broken) stac3<mi34/mi34> ZDB-PUB-130709-4; (release of sequestered calcium ion into cytosol by sarcoplasmic reticulum decreased process quality) stac3<mi34/mi34> ZDB-PUB-161224-22; 2 more
- sulf1 (sulfatase 1): (sparse) WT + MO2-sulf1 ZDB-PUB-130422-14
- tbcd (tubulin folding cofactor D): (disorganized) WT + MO1-tbcd ZDB-PUB-161105-25
- tert (telomerase reverse transcriptase): (atrophied) tert<hu3430/hu3430> (AB) ZDB-PUB-160121-1; (degeneration) tert<hu3430/hu3430> (AB) ZDB-PUB-160121-1
- tmprss4a (transmembrane serine protease 4a): (myofibril disorganized) WT + MO1-tmprss4a ZDB-PUB-110613-35
- tnnt2c (troponin T2c, cardiac): (myofibril absent) WT + MO1-tnnt2c ZDB-PUB-110124-2
- trip6 (thyroid hormone receptor interactor 6): (skeletal muscle myofibril structure) trip6<zf2016/zf2016> ZDB-PUB-170913-8; (structure) trip6<zf2016/zf2016> ZDB-PUB-170913-8; (undulate) trip6<zf2016/zf2016> ZDB-PUB-170913-8; 2 more
- vcp (valosin containing protein): (mitochondrion morphology) vcp<ulm105/ulm105> ZDB-PUB-220625-16; (inclusion body increased amount) vcp<ulm105/ulm105> ZDB-PUB-220625-16
